# Muscle cells, Brain

Organism: Mus musculus
Source: singleCellBase
Tissue: Brain

Markers, PMID 30269986 (1):
- Acta2 (actin alpha 2, smooth muscle, aorta)

Markers, PMID 31551601 (2):
Acta2, Cldn5

Markers, PMID 31768071 (1):
- Acta2 (actin alpha 2, smooth muscle, aorta)

Markers, PMID 32295886 (3):
Acta2, Tagln, Tpm2

Markers, PMID 32650816 (2):
- Abcc9 (ATP-binding cassette, sub-family C member 9)
- Pdgfrb (platelet derived growth factor receptor, beta polypeptide)

Subtypes: Smooth muscle cells; Vascular smooth muscle cells
Papers: PDGFRb Cells Rapidly Relay Inflammatory Signal from the Circulatory System to Neurons via Chemokine CCL2 | Single-cell transcriptomic profiling of the aging Mouse brain | Stalled developmental programs at the root of pediatric brain tumors | Redefining the heterogeneity of peripheral nerve cells in health and autoimmunity | DISC:a highly scalable and accurate inference of gene expression and structure for single-cell transcriptomes using semi-supervised deep learning
